# hypertrophic cardiomyopathy 11

Organism: Rattus norvegicus
Source: Rat Genome Database disease ontology annotations
Evidence codes: ISO sequence orthology

A familial hypertrophic cardiomyopathy that has material basis in heterozygous mutation in the ACTC1 gene on chromosome 15q14.

Genes annotated directly (1):
- Actc1 (actin, alpha, cardiac muscle 1): ISO from CTD; ISO from OMIM

Identifier: DOID:0110317
Synonyms: cardiomyopathy familial hypertrophic 11; CMH11
Parent terms: is a familial hypertrophic cardiomyopathy
